gonad development variant WBPhenotype:0000691
Caenorhabditis elegans, WormEnrichr library Phenotypes WormBase 2018

Set type: genes associated with a phenotype

Genes (303):
T07C4.3 emb-32 src-1 hlh-28 lgl-1 spl-1 fkh-6 nath-10 hlh-2 let-732 F54D1.6 utp-14 ZK686.2 emb-31 gpr-1 smc-3 sec-11 unc-45 zipt-7.1 mcm-5 T01B7.5 F34D10.3 T23D8.3 spp-1 K09C8.2
bub-1 cbp-3 tag-335 tbg-1 pri-1 emb-28 mcm-6 let-526 rbmx-2 mus-101 let-363 lam-1 let-92 aex-5 dli-1 W03F8.4 emb-17 sna-3 snap-1 zfh-2 gon-2 lam-2 pro-1 div-1 nola-3
him-1 cpf-2 cyc-2.1 bar-1 rbd-1 rpc-1 prp-21 rbm-22 kbp-3 F10E9.4 nipi-3 hda-1 gon-1 rpn-6.1 rpa-1 pha-4 tlk-1 cct-5 skr-2 uaf-1 pri-2 rps-8 mcm-4 tba-2 kle-2
unc-112 syf-1 cdc-25.2 ZK1127.4 prg-1 ggtb-1 cpar-1 let-611 lin-29 nra-1 pxf-1 cup-2 byn-1 him-10 prp-9 mtr-4 plk-1 orc-1 sna-2 hcp-6 let-395 emb-5 F20D6.11 cdc-48.2 Y39G10AR.9
F10E9.5 ifg-1 mdt-6 K10D2.5 mrpl-10 air-2 sqv-5 C49A1.11 helq-1 vab-10 T02G5.11 cye-1 gsa-1 zyg-3 eya-1 mig-4 mog-4 fli-1 ceh-6 him-4 nhr-61 arl-5 B0280.17 cyb-3 cpsf-1
fasn-1 wdr-46 gon-4 nhr-25 ruvb-2 gpr-2 emb-19 smn-1 msh-4 F55F10.1 emb-13 F53E2.2 rsp-8 exos-9 egl-43 ZK512.2 hmg-4 rps-29 rsp-6 ten-1 lin-17 hsp-3 Y65B4BL.6 ddx-23 hsf-1
hsp-90 rack-1 sys-1 tin-9.2 ajm-1 xnp-1 tsr-2 T20B12.3 cdc-48.1 prkl-1 mig-6 ufd-1 mac-1 fos-1 Y45F10D.7 mlt-10 epi-1 Y48G8AL.15 C43H6.4 sor-1 emb-4 nos-2 emb-23 chp-1 rap-1
spd-2 unc-73 hlh-29 aat-4 hsp-60 dyci-1 maph-1.1 deb-1 klf-3 rpn-7 mdf-2 cdk-1 cyl-1 exos-4.1 lin-14 gon-14 lit-1 lin-41 cyd-1 abtm-1 mir-4932 cct-1 mep-1 icd-1 let-716
tpxl-1 emb-21 top-1 F19B6.1 cct-3 F27C1.3 R02F2.7 fath-1 stn-1 mlt-2 mib-1 unc-60 mfap-1 rsp-1 ssb-1 sas-5 nhr-6 pold-2 hlh-12 cid-1 rps-21 pop-1 nog-1 sti-1 cul-2
dut-1 emb-27 gtl-1 sox-2 pbrm-1 cki-1 rpb-7 H06I04.3 gem-4 cmtr-1 let-610 Y69H2.17 glp-1 icd-2 evl-18 hlh-3 F55F8.3 lex-1 emb-1 erm-1 rpac-19 zyg-1 ZK899.2 ubc-7 tln-1
map-2 eif-1.A gtl-2 smo-1 sas-6 him-14 mig-38 Y60A3A.21 F30A10.9 zen-4 egl-5 ZC434.4 nhr-23 emb-18 gbf-1 C25A1.16 npp-9 xrn-2 Y54E10A.10 elac-2 ncbp-1 let-49 yars-2 rps-28 emb-11
mcm-3 stim-1 snu-66 mdf-1 acs-1 hnd-1 T25G3.3 ptpn-22 gad-1 emb-12 rpc-2 gei-4 ftt-2 gpd-1 cpsf-4 zyg-13 unc-64 knl-2 icp-1 ify-1 daf-15 clr-1 gpd-4 dsh-2 F54C9.9
baf-1 tbb-2 rho-1
